# ZNF180 (zinc finger protein 180)

Organism: Homo sapiens
Source: ChEA3 tissue library, brain
Content: genes co-expressed with the factor in samples of this tissue

Co-expressed genes (300):
RP3-418A9.3, PRR4, CTC-471J1.10, RP11-667K14.8, RP11-249L21.2, PLAC8L1, RPL21P32, FAM76A, RP11-463M14.1, FER, MEGF11, CWF19L1, OR13A1, FBXO43, SMIM18, OSBPL9P4, ZNF184, RP3-329A5.1, RP11-187E13.3, BARD1, MMP8, CCT7P1, HMGB1P41, CXCR6, IL7,
ADH5P2, MTND5P25, ZNF439, ANKRD49, RP11-18B3.3, RP11-505O17.1, RP11-347C12.8, PPP2R2A, SPINK13, SNRPGP10, DUX4L46, ARIH2OS, AC108463.2, TAF13P2, LDHAL6CP, ZNF585A, PIGB, GLMN, RRM1, SRSF6, MMADHC, ZNF443, CFAP96, RP11-956A19.1, AL356806.3,
SRSF3, RP11-369K16.1, ACSM2A, RMP64, MDM4, RBPJ, OR13Z3P, RP11-467J12.2, RBBP4, PDS5B, EIF4E, CDK1, AC009948.7, USP51, C9orf152, EMC2, HAT1, NHSL1, DCLRE1C, XRCC6P4, ZNF43, RP11-409K15.1, MORF4L1, GLYATL1, SEC22A,
CTB-164L20.1, OR5B17, PRH1, RPL23AP18, UBE2Q2P6, ACTR6, WTAP, MRPL42, RRAGB, LCORL, PAICS, RP11-460G11.2, TXNP5, RP11-572P18.1, IL20RB, SOX4, IMPG2, FASLG, NECAP1P2, NDC80, SEPTIN4, DUX4L37, TLK1, RP11-153M7.3, FANCL,
CALM2, KYAT3, GLYATL1P2, AC073052.1, RP11-15J10.8, RP11-54O7.10, SLC10A4, ZMAT1, PRND, SYCP1, RP11-1017G21.3, RP11-499O7.4, SSR1, DONSON, SALL3, RAD51AP1, GEN1, RP11-528A10.1, H2AZ1, PRPS1P2, ANKRD10, HMGN2, GNAI3, THOC2, OPHN1,
RP3-415N12.1, PRORY, CRB1, ZPBP2, NUP107, IQCF3, SMC3, ADAM1A, ZNF93, ZNF587P1, NUSAP1, REXO1L1P, PARP2, TOB1, KIF18A, CNOT9, CBR4, RBBP6, TCF23, SUMO2P7, NIPBL, SET, PZP, CHD9, PAGE2B,
PRIM1, XRN2, PTBP2, MCTP2, PKD1L1, C11orf21, TTF1, PPP5D1P, ZMPSTE24, SOX11, SCAND3, ZEB1, CACUL1, TMEM263, CASP14, RP11-98L12.2, POT1, ASPM, RP11-210K20.6, SRGAP2C, TTK, BZW1, CSTF1, ZNF292, USP33,
NUP155, C6orf62, RP11-132E11.3, ARF6, MCOLN3, SYNE2, BCLAF1, RP11-211A18.1, TPT1P14, SLC66A2P1, TRAV10, PRELID3B, STK31, ESCO2, FRYL, BNIP3P17, FAM111A, PBDC1, MTF2, RP11-307A17.2, TTC6, CCDC18, ADH4, CCND2, NIF3L1,
CCAR1, CENPK, DELEC1, ARL14EPL, C3orf70, HTN1, SNRPE, FBXO16, PTPN21, AL365202.1, POTEC, SAR1A, KLHL10, XRCC4, UGT1A7, RNF138, ASMT, USP1, ZNF286A, TRA2A, SMC5, ABCB10, PTPN22, RP4-814D15.2, ADNP,
POFUT4, ZNF451, E2F2, GGNBP1, FANCI, C1orf167, STX2, SRGAP1, FBXO24, GPN1, HECA, PAICSP4, UBLCP1, PAPOLA, CLN5, ZNF518B, TSC22D2, CSNK1A1, SRGAP2B, PHIP, RP11-261B23.2, SYNCRIP, AC109486.1, LCLAT1, BLM,
SRSF10, TEFM, EXOC3L4, PSG4, PPP6R3, TMEM33, NXNL2, CIROZ, PSPHP1, C1orf56, JAKMIP2, PFN4, REST, PLPP5, PPIAP10, CYSLTR1, TAS2R12P, VRK1, NOSTRIN, RP11-1319K7.1, RP11-195E2.2, IL2RA, TOP2A, VN1R82P, PTPN2P1,
NCAPG, MORC4, CAPZA1, MOB1A, ZMYM1, MMS22L, TPH2, DLGAP5, CDC42BPA, WEE1, DBI, PZP2P, ANGPTL1, CTD-2554C21.2, AKR1B15, CNGA3, SIRPB1, PPP2R5E, KIF14, RAD52, KIAA0825, CASP2, UBE2W, ORC4, SNX29P1
